Phenotype: Neoplasm of the small intestine
Species: Homo sapiens
Database: Human Phenotype Ontology gene annotations
Description: The presence of a neoplasm of the small intestine.
Identifier: HP:0100833
Synonyms: Small intestine tumor; Small intestine tumour
Parent terms: is a Neoplasm of the gastrointestinal tract
Child terms with annotated genes: Small intestine carcinoid (2); Adenocarcinoma of the small intestine (9)

Genes with this phenotype in their diseases (8):
- KIT (KIT proto-oncogene, receptor tyrosine kinase): Gastrointestinal stromal tumor (ORPHA:44890, occasional)
- LMNA (lamin A/C): Atypical Werner syndrome (ORPHA:79474, frequent)
- PDGFRA (platelet derived growth factor receptor alpha): Gastrointestinal stromal tumor (ORPHA:44890, occasional)
- SDHA (succinate dehydrogenase complex flavoprotein subunit A): Gastrointestinal stromal tumor (ORPHA:44890, occasional)
- SDHB (succinate dehydrogenase complex iron sulfur subunit B): Gastrointestinal stromal tumor (ORPHA:44890, occasional)
- SDHC (succinate dehydrogenase complex subunit C): Gastrointestinal stromal tumor (ORPHA:44890, occasional)
- STK11 (serine/threonine kinase 11): Peutz-Jeghers syndrome (ORPHA:2869, occasional)
- WRN (WRN RecQ like helicase): Werner syndrome (ORPHA:902, occasional)

Further genes annotated to more specific terms (10):
- GREM1 (gremlin 1, DAN family BMP antagonist)
- SDHD (succinate dehydrogenase complex subunit D)
- COL14A1 (collagen type XIV alpha 1 chain)
- SMAD4 (SMAD family member 4)
- MSH2 (mutS homolog 2)
- BMPR1A (bone morphogenetic protein receptor type 1A)
- APC (APC regulator of Wnt signaling pathway)
- NTHL1 (nth like DNA glycosylase 1)
- MLH1 (mutL homolog 1)
- AAGAB (alpha and gamma adaptin binding protein)
